microRNA set: MET activates RAP1 and RAC1
Species: Homo sapiens
Database: miEAA, miRPathDB Reactome mature

microRNAs (26):
hsa-miR-433-3p, hsa-miR-139-5p, hsa-miR-199a-3p, hsa-miR-1255b-5p, hsa-miR-541-5p, hsa-miR-27a-3p, hsa-miR-101-3p, hsa-miR-5692b, hsa-miR-100-5p, hsa-miR-126-3p, hsa-miR-651-3p, hsa-miR-6744-5p, hsa-miR-450a-2-3p, hsa-miR-206, hsa-miR-378a-3p, hsa-miR-31-3p, hsa-miR-30a-5p, hsa-miR-1255a, hsa-miR-30c-5p, hsa-miR-4260, hsa-miR-5692c, hsa-miR-497-5p, hsa-miR-203a-5p, hsa-miR-483-3p, hsa-miR-5572,
hsa-miR-200a-3p
